# regulation of activated T cell proliferation

Organism: Homo sapiens
Source: Gene Ontology annotations
Aspect: biological process
Evidence codes: IEA electronic annotation; IMP mutant phenotype; ISS sequence or structural similarity

Any process that modulates the frequency, rate or extent of activated T cell proliferation.

Genes annotated directly (2):
- RIPK3 (receptor interacting serine/threonine kinase 3): involved in, ISS; IEA
- CLC (Charcot-Leyden crystal galectin): involved in, IMP PMID:17502455

Shown not to apply (2):
- CD274 (CD274 molecule)
- IDO1 (indoleamine 2,3-dioxygenase 1): involved in, IMP PMID:25310899

Further genes annotated to more specific terms (38):
- CD24 (CD24 molecule)
- CRTAM (cytotoxic and regulatory T cell molecule)
- TNFSF9 (TNF superfamily member 9)
- FADD (Fas associated via death domain)
- PRKAR1A (protein kinase cAMP-dependent type I regulatory subunit alpha)
- LAPTM5 (lysosomal protein transmembrane 5)
- MIR30B (microRNA 30b)
- SCRIB (scribble planar cell polarity protein)
- IGF2 (insulin like growth factor 2)
- IL2RA (interleukin 2 receptor subunit alpha)
- FOXP3 (forkhead box P3)
- LILRB4 (leukocyte immunoglobulin like receptor B4)
- SLAMF1 (signaling lymphocytic activation molecule family member 1)
- LGALS9 (galectin 9)
- IL18 (interleukin 18)
- BTN2A2 (butyrophilin subfamily 2 member A2)
- MIR181C (microRNA 181c)
- HMGB1 (high mobility group box 1)
- RC3H1 (ring finger and CCCH-type domains 1)
- IL23R (interleukin 23 receptor)
- PPP3CA (protein phosphatase 3 catalytic subunit alpha)
- AGER (advanced glycosylation end-product specific receptor)
- PDCD1LG2 (programmed cell death 1 ligand 2)
- CD274 (CD274 molecule)
- TMIGD2 (transmembrane and immunoglobulin domain containing 2)
- IL23A (interleukin 23 subunit alpha)
- IL12B (interleukin 12B)
- IGF1 (insulin like growth factor 1)
- IGFBP2 (insulin like growth factor binding protein 2)
- ICOSLG (inducible T cell costimulator ligand)
- HHLA2 (HHLA2 member of B7 family)
- EPO (erythropoietin)
- ARG1 (arginase 1)
- PYCARD (PYD and CARD domain containing)
- MIR21 (microRNA 21)
- IL12RB1 (interleukin 12 receptor subunit beta 1)
- IL2 (interleukin 2)
- PRNP (prion protein (Kanno blood group))

Identifier: GO:0046006
Synonyms: regulation of activated T lymphocyte proliferation; regulation of activated T-cell proliferation; regulation of activated T-lymphocyte proliferation
Parent terms: is a regulation of T cell proliferation
Regulates: regulates activated T cell proliferation
Child terms with annotated genes: positive regulation of activated T cell proliferation (24); negative regulation of activated T cell proliferation (14)
